Organism: Homo sapiens
Source: ChEA3 tissue library, liver
Content: genes co-expressed with the factor in samples of this tissue

Co-expressed genes (300):
SLC46A1, LRP5, NDST1, PSKH1, FGFRL1, KIF1C, SLC26A1, SCAP, STIMATE, ZNF784, RTN4R, CLPTM1, DHCR24, SOWAHB, SLC38A10, RXRA, ZNF512B, TMEM129, ESRP2, CRAT, NR2F6, TMEM63B, DGCR2, MAP3K11, SREBF2,
TBC1D24, SPHK2, NTN1, FAAP100, GUCD1, AKAP1, HNF4A, BRPF3, EPHB4, GNAT1, MED16, APEH, CDC42EP4, PPP6R2, EPHA1, PTPRF, APH1A, NLRX1, CLUH, IQSEC1, GPRC5C, KIAA0319L, FAM222A, DHCR7, EFNA2,
LRRC3, FGFR4, ABTB2, ALG12, AGPAT3, LMF2, MAN2B2, LRFN3, LSS, ADM2, THEM6, INTS5, CAMSAP3, LSR, TBC1D16, PIGO, GPAA1, FOXP4, SLC66A2, HIRA, CIC, LRP3, F2, RNPEPL1, VTN,
GJB1, TIGD5, SLC16A13, EPN1, MMP15, NECTIN2, MYH14, TMPRSS6, RTL10, RP11-40A7.2, RAB11FIP4, ZNF696, CHST13, SOWAHA, GTPBP6, C2orf72, NIPSNAP1, PFKL, CACFD1, OPLAH, SLC2A4RG, ACTR1B, ILRUN, PGAP6, PHETA1,
SBF1, PAOX, ZBTB7B, AKT2, MGRN1, CEBPA, HELZ2, KIAA2013, TOLLIP, TM9SF1, ZNF628, CRB3, GYG2, PCNX3, ZC3H7B, TTBK1, PAK4, RETREG2, VAV2, ABHD8, ITPKA, FURIN, ESRRA, AGT, PLXNB1,
CRY2, OGFOD3, TOM1, PUF60, SLC22A23, IRF2BP1, TMEM94, SESN2, NCLN, FASN, PEX6, PLEKHG6, ALDH16A1, OGFR, ITPK1, CCDC85C, KLF15, RP11-565P22.6, TMEM150A, ARVCF, RAB43, BOK, MYORG, SERPINF2, CNNM3,
CDC50B, DNPEP, SHMT2, SCRIB, ABCC6, ZFPM1, POLRMT, FBXW5, SACK1H, PNKD, CEP170B, GALK1, IPO13, EEFSEC, CDC42BPB, ZNF687, MVB12B, PHLDB3, SARDH, DVL1, PARP10, AHCY, GPER1, PEX5, CC2D1A,
PDXP, SH3BP2, SFXN5, WDR24, SLC25A10, NAGLU, ATG9A, RNF31, EGLN2, VPS26B, IRS1, PCYT2, ABCD1, ZNF768, TSSK6, SEMA4G, QPRT, KLC4, CRTC1, BRF1, SLC43A1, CARD10, SLC35A4, PATZ1, CCDC71,
CPTP, MYO5B, DENND1A, RGP1, ENTPD8, DPP3, NHSL1, TPRG1L, SYPL2, ALDH4A1, F7, INTS1, ATP7B, KLHL22, FZR1, PITPNM2, AJUBA, LRRC20, KMT2B, SLC35F6, ZNF444, TRIM26, BAG6, AMIGO1, RP13-279N23.2,
UBIAD1, NEURL2, INHBE, MGAT4B, ARAF, CCDC142, TM7SF2, PYCR3, VWA1, SLC35B2, SMG5, SMO, REPIN1, FES, IMPA2, C19orf12, SACK1G, SLC29A2, APC2, SLC25A22, APOE, TEF, ZNF497, TM9SF4, OMP,
LYNX1, MED29, MIEF1, IGSF8, GJD3, GRINA, AKT1S1, LMTK3, CPLANE2, COL18A1, TFR2, ZNF837, GAA, GPR157, BSN, ACOT2, POFUT1, MBD3, C8orf82, NAPRT, KCNG2, DDRGK1, SCAMP4, HSD17B1, CNOT12,
DUSP3, ZNF865, RUSF1, SLC25A1, LLGL2, MIB2, ELFN1, GMPPB, PTPN23, STK35, SYT7, CAMKK2, EARS2, CHDH, NOXA1, FZD5, PSD4, EXOC3L4, GGCX, GMEB2, CPSF1, SREBF1, MEN1, SIGMAR1, SLC25A42

Transcription factor: ZBTB42 (zinc finger and BTB domain containing 42)
